SMARCC2 (Homo sapiens): relations recorded in curated interaction databases

SMARCC2 interacts with AAR2 (BioGRID) [PMID 33961781]; ACTA1 (HPRD) [PMID 11780067]; ACTB (BioGRID/HPRD) [PMID 9845365, 11078522, 35271311, 35831314]; ACTC1 (BioGRID) [PMID 30890647]; ACTG1 (BioGRID) [PMID 35271311, 35831314]; ACTL6A (IntAct/BioGRID/HPRD) [PMID 11078522, 11734557, 11780067, 12665591, 12837248, 20305087 and 7 more]; ACTL6B (IntAct/BioGRID) [PMID 28514442, 33961781]; ACTR1A (BioGRID) [PMID 35831314]; ADARB1 (BioGRID) [PMID 32433965]; ADIPOQ (BIND) [PMID 15035981]; ADNP (BioGRID) [PMID 17878164]; AGR2 (BioGRID) [PMID 30575818]; AKT1 (BioGRID) [PMID 16568092]; ANAPC10 (HPRD) [PMID 16055720]; APBB1 (HPRD) [PMID 16055720]; APEX1 (BioGRID) [PMID 34079125]; AR (IntAct/BioGRID) [PMID 28611094, 33640491, 34585037]; ARC (HPRD) [PMID 11780067]; ARHGAP39 (IntAct/BioGRID) [PMID 32203420]; ARHGAP4 (IntAct/BioGRID) [PMID 32203420]; ARHGAP9 (IntAct/BioGRID) [PMID 32203420]; ARHGEF7 (BioGRID) [PMID 35831314]; ARID1A (IntAct/BioGRID/HPRD) [PMID 11780067, 12665591, 12837248, 16055720, 19650111, 20305087 and 10 more]; ARID1B (IntAct/BioGRID) [PMID 20086098, 20305087, 21118156, 22939629, 24981860, 26344197 and 4 more]; ARID2 (IntAct/DIP/BioGRID) [PMID 15985610, 20130577, 20305087, 24981860, 28514442, 33961781 and 1 more].
SMARCC2 interacts with ARID4B (BioGRID) [PMID 35831314]; ARPC4 (BIND) [PMID 15035981]; ARRB2 (IntAct/BioGRID/HPRD) [PMID 16169070]; ASCL1 (IntAct) [PMID 36931659]; ASF1A (BioGRID) [PMID 23602572]; ATF1 (BioGRID) [PMID 29884807, 30962207]; ATG16L1 (BioGRID) [PMID 30196744]; ATXN1 (IntAct/BioGRID/HPRD) [PMID 16713569]; ATXN1L (BioGRID) [PMID 16713569]; BANF1 (BioGRID) [PMID 19759913]; BAZ1A (BioGRID) [PMID 35831314]; BAZ1B (BioGRID/HPRD) [PMID 12837248, 22939629, 35831314]; BCL7A (IntAct/BioGRID) [PMID 24981860, 26344197, 28514442, 33961781]; BCL7B (IntAct/BioGRID) [PMID 24981860, 28514442, 33961781]; BCL7C (IntAct/BioGRID) [PMID 24981860, 26344197, 28514442, 33961781]; BICRA (BioGRID) [PMID 24981860]; BMI1 (IntAct) [PMID 34316702]; BRCA1 (BioGRID) [PMID 10943845, 26831064]; BRD2 (BioGRID) [PMID 30554943, 31753913]; BRD3 (BioGRID) [PMID 30554943]; BRD4 (BioGRID) [PMID 30554943, 32416067, 35987950]; BRD7 (IntAct/DIP/BioGRID) [PMID 20130577, 20305087, 24981860, 28514442, 30940648, 33961781 and 2 more]; BRD9 (IntAct/BioGRID) [PMID 24981860, 28514442, 29374058, 33961781]; BRDT (BioGRID) [PMID 30554943]; BZW1 (BioGRID) [PMID 35831314].
SMARCC2 interacts with C19orf33 (BioGRID) [PMID 35831314]; CAD (BioGRID) [PMID 22939629]; CAPRIN1 (BioGRID) [PMID 35831314]; CARM1 (BioGRID) [PMID 14729568, 35831314]; CCDC14 (BIND) [PMID 15035981]; CCDC8 (BioGRID) [PMID 24711643]; CCNC (HPRD) [PMID 9710619]; CCNF (BioGRID) [PMID 36114006]; CCNH (BioGRID) [PMID 35831314]; CCT2 (HPRD) [PMID 16055720]; CCT4 (HPRD) [PMID 16055720]; CCT7 (HPRD) [PMID 16055720]; CDC5L (IntAct/BioGRID) [PMID 20467437]; CDK8 (BioGRID/HPRD) [PMID 9710619]; CEP63 (IntAct) [PMID 35709258]; CFTR (IntAct/BioGRID) [PMID 26618866]; CHAF1A (BioGRID/HPRD) [PMID 12837248, 35831314]; CHD3 (BioGRID) [PMID 22939629, 28977666, 35831314]; CHD4 (BioGRID) [PMID 28977666, 35831314]; CHD7 (IntAct/DIP/BioGRID) [PMID 20130577, 21532573]; CHD8 (IntAct) [PMID 25894978]; CIT (BioGRID) [PMID 31586073]; CLASP2 (BIND) [PMID 15035981]; CLU (BIND) [PMID 15035981]; CNGB3 (BIND) [PMID 15035981].
SMARCC2 interacts with CPSF2 (BioGRID) [PMID 35831314]; CPSF6 (BioGRID) [PMID 26344197]; CREBBP (BioGRID) [PMID 35831314]; CSAG1 (IntAct) [PMID 32761762]; CSAG2 (IntAct) [PMID 32761762]; CSAG3 (IntAct) [PMID 32761762]; CSNK2A1 (IntAct/BioGRID) [PMID 22113938]; CTDSPL (BIND) [PMID 15035981]; CUL3 (IntAct/BioGRID) [PMID 21145461, 35563538]; CUL4B (BioGRID) [PMID 28225217]; DCTN2 (BioGRID) [PMID 26344197]; DDIT3 (BioGRID) [PMID 30962207]; DDX17 (BioGRID) [PMID 26344197]; DEK (BioGRID) [PMID 35831314]; DOT1L (BioGRID) [PMID 35850772]; DPF1 (IntAct/BioGRID) [PMID 24981860, 28514442, 33961781]; DPF2 (IntAct/BioGRID) [PMID 20305087, 24981860, 26186194, 26344197, 28514442, 28533407 and 3 more]; DPF3 (IntAct/BioGRID) [PMID 18765789, 24981860, 26186194, 26344197, 28514442, 33961781 and 1 more]; DPPA4 (BioGRID) [PMID 26687479]; DRAP1 (BioGRID) [PMID 35831314]; E2F4 (BioGRID) [PMID 35253629]; EBAG9 (BIND) [PMID 15035981]; EED (BioGRID) [PMID 24457600]; EFTUD2 (BioGRID) [PMID 28515276, 35831314]; ELAVL1 (BioGRID) [PMID 19322201].
SMARCC2 interacts with EMD (BioGRID) [PMID 17620012]; ENPP2 (BIND) [PMID 15035981]; EP300 (BioGRID) [PMID 30110629, 35831314]; EPAS1 (BioGRID) [PMID 23275444]; EPHA3 (BIND) [PMID 15035981]; ERG (IntAct/BioGRID) [PMID 35140242]; ESR2 (IntAct) [PMID 21182203]; ETS1 (IntAct/BioGRID) [PMID 35140242]; EWSR1 (BioGRID) [PMID 24999758, 30962207]; EXT1 (BIND) [PMID 15035981]; EZH2 (BioGRID) [PMID 27634302, 28068325]; FANCD2 (BioGRID) [PMID 31180492]; FBXW7 (BioGRID) [PMID 33658012]; FGFR1 (BIND) [PMID 15035981]; FHIT (BIND) [PMID 15035981]; FLI1 (BioGRID) [PMID 30962207]; FLII (BioGRID) [PMID 35831314]; FNBP1 (BioGRID) [PMID 35831314]; FOS (IntAct/BioGRID) [PMID 25609649, 35140242]; FOXA1 (BioGRID) [PMID 30572598]; FOXC1 (BioGRID) [PMID 34551306]; FOXN1 (IntAct/BioGRID) [PMID 25609649]; FUBP1 (BioGRID) [PMID 26344197]; FUS (BioGRID) [PMID 29884807, 30962207]; GABARAPL2 (IntAct) [PMID 20562859].
SMARCC2 interacts with GAP43 (BIND) [PMID 15035981]; GAS7 (HPRD) [PMID 16055720]; GATA1 (BioGRID) [PMID 11018012]; GATA2 (IntAct/BioGRID) [PMID 35140242]; GATA4 (BioGRID) [PMID 35182466]; GATAD2A (BioGRID) [PMID 35831314]; GATAD2B (BioGRID) [PMID 35831314]; GCM1 (IntAct/BioGRID) [PMID 35140242]; GLDC (BioGRID) [PMID 34244482]; GLI1 (IntAct/BioGRID) [PMID 25609649]; GRB2 (IntAct) [PMID 17474147]; GTF2A1 (HPRD) [PMID 11780067]; GTF2B (HPRD) [PMID 11780067]; GTF2E1 (BioGRID/HPRD) [PMID 11780067, 35831314]; GTF2E2 (BIND/HPRD) [PMID 11780067, 15035981]; GTF2F1 (BioGRID/HPRD) [PMID 11780067, 35831314]; GTF2H1 (BioGRID) [PMID 35831314]; GTF2H4 (HPRD) [PMID 11780067]; GTF3C3 (BioGRID) [PMID 26344197]; H2AX (BioGRID) [PMID 28242625]; H2AZ1 (BioGRID) [PMID 28242625, 35271311]; H2BC10 (BioGRID) [PMID 34079125]; H2BC21 (BioGRID) [PMID 35271311]; H2BC3 (BioGRID) [PMID 27248496]; H2BC4 (BioGRID) [PMID 34079125].
SMARCC2 interacts with H2BC6 (BioGRID) [PMID 34079125]; H2BC7 (BioGRID) [PMID 34079125]; H2BC8 (BioGRID) [PMID 34079125]; H2BC9 (IntAct/BioGRID) [PMID 30021884]; H3-3A (BioGRID) [PMID 36089195]; H3-3B (BioGRID) [PMID 36089195]; H3C1 (IntAct/BioGRID) [PMID 26527279, 29568061, 34079125, 36089195]; H3C10 (IntAct/BioGRID) [PMID 26527279, 29568061, 34079125, 36089195]; H3C11 (IntAct/BioGRID) [PMID 26527279, 29568061, 34079125, 36089195]; H3C12 (IntAct/BioGRID) [PMID 26527279, 29568061, 34079125, 36089195]; H3C2 (IntAct/BioGRID) [PMID 26527279, 29568061, 34079125, 36089195]; H3C3 (IntAct/BioGRID) [PMID 26527279, 29568061, 34079125, 36089195]; H3C4 (IntAct/BioGRID) [PMID 26527279, 29568061, 34079125, 36089195]; H3C6 (IntAct/BioGRID) [PMID 26527279, 29568061, 34079125, 36089195]; H3C7 (IntAct/BioGRID) [PMID 26527279, 29568061, 34079125, 36089195]; H3C8 (IntAct/BioGRID) [PMID 26527279, 29568061, 34079125, 36089195]; HDAC1 (IntAct/BioGRID) [PMID 12192000, 35831314]; HDAC2 (IntAct/BioGRID) [PMID 12192000, 35831314]; HDAC3 (HPRD) [PMID 11013263]; HDGFL2 (BioGRID) [PMID 33961781]; HDLBP (BioGRID) [PMID 36244648]; HERPUD1 (BIND) [PMID 15035981]; HESX1 (BIND) [PMID 15035981]; HEXIM1 (BioGRID) [PMID 29845934]; HEY1 (BIND) [PMID 15035981].
SMARCC2 interacts with HIRA (BioGRID) [PMID 23602572]; HNF4A (IntAct/BioGRID) [PMID 35140242]; HNRNPC (BioGRID) [PMID 35831314]; HNRNPD (BioGRID) [PMID 26318153]; HSP90B1 (BioGRID) [PMID 11726552]; HTT (IntAct) [PMID 32814053]; IFI16 (BioGRID) [PMID 25693804]; IFITM3 (HPRD) [PMID 16055720]; IFTAP (IntAct/BioGRID) [PMID 21988832]; ING1 (BioGRID) [PMID 11784859, 35831314]; ING2 (BioGRID) [PMID 16387653]; ITCH (BioGRID/HPRD) [PMID 16055720]; ITFG1 (BioGRID) [PMID 25437307]; ITSN1 (IntAct/BioGRID/HPRD) [PMID 16169070]; JUN (IntAct/BioGRID) [PMID 25609649]; KCNAB1 (BIND) [PMID 15035981]; KDM1A (BioGRID) [PMID 35831314]; KDM5B (BioGRID) [PMID 19336002]; KDM5C (BioGRID) [PMID 30355451]; KHSRP (BioGRID) [PMID 26344197]; KIF20A (BioGRID) [PMID 31586073]; KLF1 (BioGRID) [PMID 11018012]; KMT2A (BioGRID) [PMID 12453419]; KPNA2 (BioGRID) [PMID 20305087, 33961781]; KPNA5 (IntAct) [PMID 22810585].
SMARCC2 interacts with KPNB1 (BioGRID) [PMID 35271311]; KRT27 (IntAct/BioGRID) [PMID 32296183]; LARP7 (BioGRID) [PMID 26725010]; LBX1 (HPRD) [PMID 11078522, 12665591]; LEFTY2 (HPRD) [PMID 12665591]; LHX2 (IntAct/BioGRID) [PMID 35140242]; LIN28A (IntAct) [PMID 34816099]; LMNB1 (BioGRID) [PMID 35831314]; LTF (BIND) [PMID 15035981]; MACROH2A1 (BioGRID) [PMID 28242625]; MANF (BIND) [PMID 15035981]; MAP1LC3A (IntAct) [PMID 20562859]; MAP1LC3B (BioGRID) [PMID 31006538, 33545068]; MAP3K3 (IntAct) [PMID 14743216]; MAPKAPK3 (BIND) [PMID 15035981]; MBD2 (BioGRID) [PMID 35831314]; MBD3 (BioGRID) [PMID 35831314]; MCPH1 (BioGRID) [PMID 19525936]; MDC1 (IntAct/BioGRID) [PMID 26344197, 29656893]; MECOM (BioGRID) [PMID 23858473]; MED1 (HPRD) [PMID 11780067]; MED21 (HPRD) [PMID 9710619, 11780067]; MEN1 (BioGRID) [PMID 35850772]; MEPCE (BioGRID) [PMID 29845934]; MESD (BioGRID) [PMID 26344197].
SMARCC2 interacts with MKRN2 (BIND) [PMID 15035981]; MLH1 (BIND) [PMID 15035981]; MLLT1 (BioGRID/HPRD) [PMID 12665591, 35831314]; MME (BIND) [PMID 15035981]; MOV10 (BioGRID) [PMID 22658674]; MRE11 (BioGRID) [PMID 26344197]; MSH6 (BioGRID) [PMID 35831314]; MTA1 (BioGRID) [PMID 35831314]; MTA2 (BioGRID) [PMID 35831314]; MTUS1 (BIND) [PMID 15035981]; MYC (BIND/IntAct/BioGRID) [PMID 15035981, 17353931, 29467282, 35013218, 36424410]; MYCN (BioGRID) [PMID 35013218]; MYH10 (BioGRID) [PMID 35831314]; MYOD1 (IntAct/BioGRID) [PMID 35140242]; NCOA3 (BioGRID) [PMID 35831314]; NCOR1 (IntAct/BioGRID/HPRD) [PMID 11013263, 35831314]; NCSTN (BioGRID) [PMID 22939629]; NFATC1 (IntAct/BioGRID) [PMID 25609649, 27637333]; NFATC2 (BioGRID) [PMID 27637333]; NFIX (IntAct/BioGRID) [PMID 35140242]; NMI (BioGRID) [PMID 35831314]; NOTCH1 (IntAct/BioGRID) [PMID 23022380]; NOVA1 (IntAct/HPRD) [PMID 16169070]; NR3C1 (BioGRID/HPRD) [PMID 12917342, 28611094, 31182584]; NR4A1 (BioGRID) [PMID 33087562].
SMARCC2 interacts with NRF1 (BioGRID) [PMID 35831314]; NTRK1 (BioGRID) [PMID 25921289]; NUP153 (IntAct/BioGRID) [PMID 26496610]; NUP50 (IntAct/BioGRID) [PMID 26186194, 28514442, 33961781]; NXF1 (BioGRID) [PMID 22658674]; OBSL1 (BioGRID) [PMID 24711643]; PAK4 (IntAct) [PMID 29100370]; PARP1 (DIP/BioGRID) [PMID 20130577, 34079125, 35271311]; PAX6 (IntAct/BioGRID) [PMID 35140242]; PBK (BIND) [PMID 15035981]; PBRM1 (IntAct/DIP/BioGRID/HPRD) [PMID 11078522, 11780067, 15985610, 19650111, 20130577, 20305087 and 6 more]; PCGF1 (BioGRID) [PMID 26687479]; PDCD6 (BioGRID) [PMID 27716508]; PENK (BIND) [PMID 15035981]; PEX14 (IntAct/BioGRID/HPRD) [PMID 16169070]; PHF10 (IntAct/BioGRID) [PMID 20305087, 22939629, 24981860, 28514442, 33961781, 35271311 and 1 more]; PHYHIP (IntAct/BioGRID/HPRD) [PMID 16169070]; PIK3R1 (BioGRID) [PMID 26839216]; PLEKHA4 (BioGRID) [PMID 31091453]; PLEKHG6 (IntAct/BioGRID) [PMID 32203420]; POLR1G (BioGRID) [PMID 34079125]; POLR2A (BioGRID/HPRD) [PMID 9710619, 35831314]; POLR2C (IntAct/BioGRID/HPRD) [PMID 16169070]; POPDC2 (BIND) [PMID 15035981]; POU5F1 (BioGRID) [PMID 26687479].
SMARCC2 interacts with PPP1R12A (BioGRID) [PMID 35831314]; PPP4R3A (BioGRID) [PMID 35831314]; PRMT5 (BioGRID) [PMID 35831314]; PRP4K (BioGRID) [PMID 35831314]; PRPF40A (BioGRID/HPRD) [PMID 16055720, 35831314]; PSAP (BioGRID) [PMID 22939629]; PSCA (BIND) [PMID 15035981]; PSMA3 (BioGRID) [PMID 35831314]; PSMC5 (BioGRID) [PMID 35831314]; PTPN6 (IntAct/BioGRID) [PMID 31980649]; PTPRG (BIND) [PMID 15035981]; PVT1 (BIND) [PMID 15035981]; PXK (BIND) [PMID 15035981]; RAB1B (IntAct/BioGRID) [PMID 21988832]; RAB3C (IntAct/BioGRID) [PMID 30021884]; RAB3GAP2 (BioGRID) [PMID 35831314]; RABL6 (BioGRID) [PMID 35831314]; RAF1 (BioGRID) [PMID 36244648]; RAN (BioGRID) [PMID 35271311, 35831314]; RAPGEF3 (HPRD) [PMID 16055720]; RARB (BIND) [PMID 15035981]; RBBP4 (BioGRID) [PMID 35831314]; RBBP5 (BioGRID) [PMID 35831314]; RBBP7 (BioGRID) [PMID 35831314]; RBM14 (BioGRID) [PMID 22939629].
SMARCC2 interacts with RBM25 (BioGRID) [PMID 35831314]; RBMS3 (BIND) [PMID 15035981]; RBPJ (BioGRID) [PMID 36129980]; RBPMS (BioGRID) [PMID 34133714]; RBSN (BIND) [PMID 15035981]; RCOR1 (IntAct/BioGRID) [PMID 12192000, 35831314]; RECQL4 (BioGRID) [PMID 29229926]; RELB (IntAct/DIP/BioGRID/HPRD) [PMID 14743216, 28514442]; REST (IntAct/BioGRID) [PMID 12192000]; RNF2 (BioGRID) [PMID 24457600]; RNF4 (BioGRID) [PMID 29180619]; RPA1 (BioGRID) [PMID 24332808]; RPA2 (BioGRID) [PMID 24332808]; RPA3 (BioGRID) [PMID 24332808]; RPL23A (BIND) [PMID 15035981]; RRM2B (BIND) [PMID 15035981]; RUNX1 (BioGRID) [PMID 28533407]; RUVBL1 (BioGRID) [PMID 22939629, 35831314]; RYBP (IntAct) [PMID 34316702]; SAMD9 (BioGRID) [PMID 26344197]; SAP18 (BioGRID) [PMID 22939629, 35831314]; SAP30 (BioGRID) [PMID 35831314]; SART1 (BioGRID) [PMID 22939629]; SCARA5 (BIND) [PMID 15035981]; SCHIP1 (BIND) [PMID 15035981].
SMARCC2 interacts with SCYL1 (BioGRID) [PMID 35831314]; SF3A1 (BioGRID/HPRD) [PMID 11013263, 16055720, 26344197, 35831314]; SF3A2 (HPRD) [PMID 16055720]; SF3B1 (HPRD) [PMID 16055720]; SF3B3 (BioGRID/HPRD) [PMID 11013263, 16055720, 35831314]; SF3B4 (HPRD) [PMID 16055720]; SFPQ (IntAct/BioGRID) [PMID 28514442]; SHMT2 (BioGRID) [PMID 22658674]; SHQ1 (BIND) [PMID 15035981]; SIN3A (BioGRID) [PMID 12453419, 35831314]; SIRT6 (BioGRID) [PMID 34244565]; SIRT7 (BioGRID) [PMID 22586326]; SLFN11 (BioGRID) [PMID 33536335]; SMAD2 (BioGRID) [PMID 16751102, 18003620, 35831314]; SMAD3 (BioGRID) [PMID 18003620, 35831314]; SMAD4 (BioGRID) [PMID 35831314]; SMARCA1 (BioGRID) [PMID 22939629]; SMARCA2 (IntAct/BioGRID/HPRD) [PMID 8895581, 9710619, 11078522, 12453419, 12837248, 14559996 and 11 more]; SMARCA4 (IntAct/DIP/BioGRID/HPRD) [PMID 8895581, 9584200, 9845365, 10078207, 11013263, 11078522 and 26 more]; SMARCA5 (BioGRID) [PMID 22939629, 35831314]; SMARCAD1 (BioGRID) [PMID 21549307]; SMARCB1 (IntAct/DIP/BioGRID/HPRD) [PMID 8895581, 9710619, 10078207, 11013263, 11078522, 11734557 and 21 more]; SMARCC1 (IntAct/DIP/BioGRID/HPRD) [PMID 9584200, 9710619, 11013263, 11078522, 11734557, 11780067 and 16 more]; SMARCD1 (IntAct/DIP/BioGRID/HPRD) [PMID 9710619, 11078522, 11734557, 11780067, 12665591, 12837248 and 13 more]; SMARCD2 (IntAct/DIP/BioGRID/HPRD) [PMID 11780067, 12665591, 20130577, 20305087, 22939629, 24981860 and 5 more].
SMARCC2 interacts with SMARCD3 (IntAct/DIP/BioGRID) [PMID 18765789, 20130577, 20305087, 24981860, 26344197, 28514442 and 2 more]; SMARCE1 (IntAct/DIP/BioGRID/HPRD) [PMID 9845365, 11078522, 11734557, 11780067, 12837248, 16055720 and 16 more]; SNIP1 (BioGRID) [PMID 35945219]; SNRNP40 (BioGRID) [PMID 37689310]; SNRNP70 (BioGRID) [PMID 35831314]; SNRPA1 (BioGRID) [PMID 22939629]; SNW1 (IntAct) [PMID 20467437]; SOX2 (IntAct/BioGRID) [PMID 21532573, 34591642, 35140242]; SOX7 (IntAct) [PMID 35016035]; SOX9 (IntAct/BioGRID) [PMID 35140242]; SP1 (BioGRID) [PMID 11018012]; SP7 (IntAct/BioGRID) [PMID 35140242]; SPTAN1 (BioGRID) [PMID 35831314]; SRCAP (BioGRID) [PMID 35831314]; SRGAP3 (HPRD) [PMID 12368262]; SRRM1 (BioGRID) [PMID 16159877]; SS18 (IntAct/BioGRID/HPRD) [PMID 11734557, 23540691, 24981860, 26186194, 26344197, 28514442 and 1 more]; SS18L1 (IntAct/BioGRID) [PMID 24981860, 28514442, 33961781]; SS18L2 (BioGRID) [PMID 33961781]; SSR3 (BIND) [PMID 15035981]; SSX2 (BioGRID) [PMID 24981860, 26186194, 26344197, 28514442, 33961781]; SSX2B (BioGRID) [PMID 24981860, 26186194, 26344197, 28514442, 33961781]; STAR (BIND) [PMID 15035981]; STAT2 (BioGRID) [PMID 12244326]; SUPT16H (BioGRID/HPRD) [PMID 12837248, 35831314].
SMARCC2 interacts with SUZ12 (BioGRID) [PMID 27634302]; SYMPK (BioGRID) [PMID 35831314]; TADA3 (BIND) [PMID 15035981]; TAF1 (HPRD) [PMID 11780067]; TAF13 (BioGRID) [PMID 17643375]; TAF15 (BioGRID) [PMID 30962207]; TAF6 (BioGRID) [PMID 12453419, 35831314]; TBL1XR1 (BioGRID) [PMID 26344197, 35831314]; TBX5 (BioGRID) [PMID 35182466]; TBXT (IntAct/BioGRID) [PMID 35140242]; TCF4 (IntAct/BioGRID) [PMID 25609649]; TERF1 (IntAct/BioGRID) [PMID 21044950]; TERF2IP (IntAct/BioGRID) [PMID 21044950, 34079125]; TERT (IntAct/DIP) [PMID 19571879]; TET2 (IntAct) [PMID 23353889]; TEX13A (IntAct/BioGRID) [PMID 28514442]; TEX13B (BioGRID) [PMID 33961781]; TFAP4 (BioGRID) [PMID 19505873]; TGFBR2 (BIND) [PMID 15035981]; TIPARP (BioGRID) [PMID 35439318]; TLE3 (BioGRID) [PMID 37689310]; TM4SF4 (BIND) [PMID 15035981]; TMOD3 (BioGRID) [PMID 26344197]; TNFRSF10B (BIND) [PMID 15035981]; TOP1 (BioGRID) [PMID 35271311].
SMARCC2 interacts with TOP2B (BioGRID/HPRD) [PMID 12837248, 22939629, 35831314]; TOPBP1 (BIND) [PMID 15035981]; TOPORS (BioGRID) [PMID 17803295]; TP53BP1 (IntAct/BioGRID) [PMID 29656893]; TP53INP1 (BIND) [PMID 15035981]; TREX1 (BIND) [PMID 15035981]; TRIM28 (BioGRID/HPRD) [PMID 11013263, 35831314]; TRIM33 (BioGRID) [PMID 35831314]; TRIM55 (BIND) [PMID 15035981]; TRIM67 (BioGRID) [PMID 36215168]; TRIP10 (BioGRID) [PMID 35831314]; TSG101 (IntAct) [PMID 19549727]; TUBB (HPRD) [PMID 11780067]; TXLNA (BioGRID) [PMID 26344197]; TXLNG (BioGRID) [PMID 26344197]; UBE2I (BioGRID) [PMID 34133714]; UBE3A (IntAct/BioGRID) [PMID 28514442, 33961781]; UBN1 (BioGRID) [PMID 23602572]; UPF2 (BioGRID) [PMID 35831314]; USP15 (BioGRID) [PMID 35831314]; USP7 (BioGRID) [PMID 36243803]; VCP (BioGRID) [PMID 35831314]; VDR (HPRD) [PMID 12837248]; VHL (BIND) [PMID 15035981]; VIRMA (BioGRID) [PMID 29507755].
SMARCC2 interacts with WBP4 (HPRD) [PMID 16055720]; WDR5 (BioGRID) [PMID 35831314]; WDR76 (BioGRID) [PMID 31353912]; WWP2 (BioGRID) [PMID 31048545, 33961781]; YAP1 (BioGRID) [PMID 27684187]; YLPM1 (BioGRID) [PMID 26344197]; YWHAE (BioGRID) [PMID 23472066]; ZBTB7A (BioGRID) [PMID 26446488]; ZFAT (BIND) [PMID 15035981]; ZNF330 (BioGRID) [PMID 34079125]; ZNF341 (IntAct/BioGRID) [PMID 30021884]; ZRANB1 (BioGRID) [PMID 35944360].
SMARCC2 is in a complex with ACTB (IntAct/CORUM) [PMID 9843504, 9845365, 10884406, 11073988, 11078522, 11790558 and 9 more]; ACTG1 (CORUM) [PMID 11078522]; ACTL6A (IntAct/CORUM) [PMID 8895581, 9710619, 9843504, 9845365, 10884406, 10943845 and 19 more]; ACTL6B (IntAct/CORUM) [PMID 9843504, 9845365, 10884406, 11073988, 11078522, 11790558 and 6 more]; ARID1A (IntAct/CORUM) [PMID 8895581, 9584200, 9843504, 9845365, 10884406, 10943845 and 17 more]; ARID1B (IntAct/CORUM) [PMID 9843504, 9845365, 10884406, 11073988, 11078522, 11790558 and 8 more]; ARID2 (IntAct/CORUM) [PMID 8895581, 9843504, 9845365, 10884406, 11073988, 11078522 and 8 more]; ARID4B (CORUM) [PMID 11784859]; BANF2 (CORUM) [PMID 17620012]; BAZ1B (CORUM) [PMID 12837248]; BRCA1 (CORUM) [PMID 10943845]; BRD7 (IntAct/CORUM) [PMID 9843504, 9845365, 10884406, 11073988, 11790558, 12620226 and 5 more]; CARM1 (CORUM) [PMID 14729568]; CCNC (CORUM) [PMID 9710619]; CCNH (CORUM) [PMID 9710619]; CDK8 (CORUM) [PMID 9710619]; CHAF1A (CORUM) [PMID 12837248]; CHD3 (CORUM) [PMID 12453419]; CHD4 (CORUM) [PMID 16217013, 17620012]; CPSF2 (CORUM) [PMID 12453419]; CREBBP (CORUM) [PMID 9584200, 16751102]; DPF1 (IntAct) [PMID 9843504, 9845365, 10884406, 11073988, 11790558, 12620226 and 5 more]; DPF2 (CORUM) [PMID 16217013]; DPF3 (IntAct) [PMID 9843504, 9845365, 10884406, 11073988, 11790558, 12620226 and 5 more]; DPY30 (CORUM) [PMID 17620012].
SMARCC2 is in a complex with DRAP1 (CORUM) [PMID 9710619]; EFTUD2 (CORUM) [PMID 12453419]; EMD (CORUM) [PMID 17620012]; EP300 (CORUM) [PMID 9584200]; GATAD2B (CORUM) [PMID 16217013]; GTF2B (CORUM) [PMID 9710619]; GTF2E1 (CORUM) [PMID 9710619]; GTF2F1 (CORUM) [PMID 9710619]; GTF2H1 (CORUM) [PMID 9710619]; H3C1 (CORUM) [PMID 17620012]; H3C10 (CORUM) [PMID 17620012]; H3C11 (CORUM) [PMID 17620012]; H3C12 (CORUM) [PMID 17620012]; H3C2 (CORUM) [PMID 17620012]; H3C3 (CORUM) [PMID 17620012]; H3C4 (CORUM) [PMID 17620012]; H3C6 (CORUM) [PMID 17620012]; H3C7 (CORUM) [PMID 17620012]; H3C8 (CORUM) [PMID 17620012]; HDAC1 (CORUM) [PMID 11238380, 11784859, 12453419, 16217013, 17620012]; HDAC2 (CORUM) [PMID 11238380, 11784859, 12453419, 14559996, 16217013]; HDAC3 (CORUM) [PMID 11013263, 17620012]; HNRNPC (CORUM) [PMID 16217013]; ING1 (CORUM) [PMID 11784859]; KDM1A (CORUM) [PMID 12453419].
SMARCC2 is in a complex with KMT2A (CORUM) [PMID 12453419]; LMNB1 (CORUM) [PMID 17620012]; MBD2 (CORUM) [PMID 16217013]; MBD3 (CORUM) [PMID 12453419, 16217013]; MED21 (CORUM) [PMID 9710619]; MED4 (CORUM) [PMID 17620012]; MLLT1 (CORUM) [PMID 12665591]; MTA2 (CORUM) [PMID 12453419, 16217013]; NCOA3 (CORUM) [PMID 16751102]; NCOR1 (CORUM) [PMID 11013263]; NMI (CORUM) [PMID 17620012]; PBRM1 (IntAct/CORUM) [PMID 8895581, 9843504, 9845365, 10884406, 11073988, 11078522 and 8 more]; PCSK4 (CORUM) [PMID 9710619]; PHF10 (IntAct/CORUM) [PMID 9843504, 9845365, 10884406, 11073988, 11790558, 12620226 and 6 more]; POLR2A (CORUM) [PMID 9710619]; PRMT5 (CORUM) [PMID 11238380, 14559996, 21447565]; RAN (CORUM) [PMID 12453419]; RBBP4 (CORUM) [PMID 11238380, 11784859, 12453419, 16217013]; RBBP5 (CORUM) [PMID 12453419]; RBBP7 (CORUM) [PMID 11784859, 12453419]; RBL1 (CORUM) [PMID 17620012]; RBL2 (CORUM) [PMID 17620012]; RCOR1 (CORUM) [PMID 17620012]; SAP18 (CORUM) [PMID 11784859, 12453419, 17620012]; SAP30 (CORUM) [PMID 11784859, 12453419].
SMARCC2 is in a complex with SCYL1 (CORUM) [PMID 14729568]; SF3A1 (CORUM) [PMID 11013263]; SF3B3 (CORUM) [PMID 11013263]; SIN3A (CORUM) [PMID 11238380, 11784859, 12453419, 14559996]; SMAD2 (CORUM) [PMID 16751102]; SMAD3 (CORUM) [PMID 16751102]; SMAD4 (CORUM) [PMID 16751102]; SMARCA2 (IntAct/CORUM) [PMID 8895581, 9710619, 9843504, 9845365, 10884406, 10943845 and 15 more]; SMARCA4 (IntAct/CORUM) [PMID 8895581, 9584200, 9843504, 9845365, 10884406, 10943845 and 21 more]; SMARCA5 (CORUM) [PMID 12453419]; SMARCB1 (IntAct/CORUM) [PMID 8895581, 9584200, 9710619, 9843504, 9845365, 10884406 and 23 more]; SMARCC1 (IntAct/CORUM) [PMID 8895581, 9584200, 9710619, 9843504, 9845365, 10884406 and 25 more]; SMARCD1 (IntAct/CORUM) [PMID 8895581, 9710619, 9843504, 9845365, 10884406, 11073988 and 17 more]; SMARCD2 (IntAct/CORUM) [PMID 9843504, 9845365, 10884406, 10943845, 11073988, 11238380 and 11 more]; SMARCD3 (IntAct/CORUM) [PMID 9843504, 9845365, 10884406, 11073988, 11238380, 11790558 and 6 more]; SMARCE1 (IntAct/CORUM) [PMID 8895581, 9710619, 9843504, 9845365, 10884406, 10943845 and 18 more]; SPTAN1 (CORUM) [PMID 17620012]; SRCAP (CORUM) [PMID 11013263]; SUPT16H (CORUM) [PMID 12837248]; SYMPK (CORUM) [PMID 12453419]; TAF1 (CORUM) [PMID 12453419]; TAF12 (CORUM) [PMID 12453419]; TAF6 (CORUM) [PMID 12453419]; TAF9 (CORUM) [PMID 12453419]; TBL1XR1 (CORUM) [PMID 17620012].
SMARCC2 is in a complex with TBL1Y (CORUM) [PMID 17620012]; TBP (CORUM) [PMID 9710619, 12453419]; TOP2B (CORUM) [PMID 12837248]; TRIM28 (CORUM) [PMID 11013263, 17620012]; TRIM33 (CORUM) [PMID 16751102]; VDR (CORUM) [PMID 12837248]; WDR5 (CORUM) [PMID 12453419].